GO term: DNA replication proofreading
Species: Sus scrofa
Database: Gene Ontology annotations
Description: Correction of replication errors by DNA polymerase using a 3'-5' exonuclease activity.
Identifier: GO:0045004
Parent terms: is a DNA repair; is a DNA-templated DNA replication maintenance of fidelity
Aspect: biological process
Evidence codes: IBA biological aspect of ancestor; IEA electronic annotation

Genes annotated directly (3):
- POLG (DNA polymerase gamma, catalytic subunit): involved in, IEA
- POLE (DNA polymerase epsilon, catalytic subunit): involved in, IBA
- POLD1 (DNA polymerase delta 1, catalytic subunit): involved in, IBA
